SLC35E2
Homo sapiens, miEAA, miRTarBase mature

microRNAs (103):
- hsa-miR-1273h-5p
- hsa-miR-1285-3p
- hsa-miR-1292-3p
- hsa-miR-1468-3p
- hsa-miR-149-3p
- hsa-miR-1827
- hsa-miR-1910-3p
- hsa-miR-193b-5p
- hsa-miR-196a-3p
- hsa-miR-30b-3p
- hsa-miR-30c-1-3p
- hsa-miR-30c-2-3p
- hsa-miR-3116
- hsa-miR-3120-3p
- hsa-miR-3122
- hsa-miR-3170
- hsa-miR-3187-5p
- hsa-miR-3192-5p
- hsa-miR-335-5p
- hsa-miR-3672
- hsa-miR-3689a-3p
- hsa-miR-3689b-3p
- hsa-miR-3689c
- hsa-miR-3689d
- hsa-miR-3690
- hsa-miR-3714
- hsa-miR-371a-5p
- hsa-miR-371b-5p
- hsa-miR-372-5p
- hsa-miR-373-5p
- hsa-miR-383-3p
- hsa-miR-383-5p
- hsa-miR-3913-5p
- hsa-miR-4252
- hsa-miR-4283
- hsa-miR-4284
- hsa-miR-431-5p
- hsa-miR-450a-1-3p
- hsa-miR-4537
- hsa-miR-455-3p
- hsa-miR-4635
- hsa-miR-4638-3p
- hsa-miR-4649-3p
- hsa-miR-4668-3p
- hsa-miR-4668-5p
- hsa-miR-4727-3p
- hsa-miR-4728-5p
- hsa-miR-4747-5p
- hsa-miR-4793-3p
- hsa-miR-490-3p
- hsa-miR-508-5p
- hsa-miR-5089-5p
- hsa-miR-5189-5p
- hsa-miR-5196-5p
- hsa-miR-545-3p
- hsa-miR-548p
- hsa-miR-561-3p
- hsa-miR-605-5p
- hsa-miR-610
- hsa-miR-612
- hsa-miR-6134
- hsa-miR-616-5p
- hsa-miR-619-5p
- hsa-miR-6499-3p
- hsa-miR-6506-5p
- hsa-miR-6511a-5p
- hsa-miR-6512-3p
- hsa-miR-6513-5p
- hsa-miR-6516-5p
- hsa-miR-661
- hsa-miR-6720-5p
- hsa-miR-6742-5p
- hsa-miR-6779-5p
- hsa-miR-6780a-5p
- hsa-miR-6785-5p
- hsa-miR-6788-5p
- hsa-miR-6799-5p
- hsa-miR-6808-5p
- hsa-miR-6846-5p
- hsa-miR-6848-5p
- hsa-miR-6849-3p
- hsa-miR-6851-5p
- hsa-miR-6855-5p
- hsa-miR-6860
- hsa-miR-6864-3p
- hsa-miR-6866-5p
- hsa-miR-6871-5p
- hsa-miR-6883-5p
- hsa-miR-6893-5p
- hsa-miR-7106-5p
- hsa-miR-766-3p
- hsa-miR-7703
- hsa-miR-7851-3p
- hsa-miR-7977
- hsa-miR-8063
- hsa-miR-873-3p
- hsa-miR-873-5p
- hsa-miR-877-5p
- hsa-miR-887-5p
- hsa-miR-9-5p
- hsa-miR-92a-2-5p
- hsa-miR-939-3p
- hsa-miR-940
